Gene set: SAOS2
Species: Homo sapiens
Database: Harmonizome dataset CCLE Cell Line Gene Mutation Profiles
Description: Human osteogenic sarcoma, established from the primary osteogenic sarcoma of an 11-year-old Caucasian woman in 1973. (BRENDA Tissue and Enzyme Source Ontology, BTO_0000971)
Set type: cell line
Association: gene-cell line associations by mutation of gene in cell line
Measurement: gene mutation by hybrid capture sequencing

Genes (81):
MYLK3, HNF1A, RECQL4, PGGT1B, DYRK1A, UBE2O, SIK3, NCOA3, NSD2, TP63, NR1H2, GUCY2C, NCOA4, BTG1, DACH1, TCF21, TRPS1, PIK3C2G, KLK7, TPH1, PDE4DIP, NEDD8, EIF3H, ADGRG4, PREX2,
FBN1, PSKH1, EDN1, NEK3, TRIM36, DRD2, PAX3, MLLT6, NUTM1, VEGFC, ACACA, PGR, MYO18B, MAPKAPK3, NUMA1, STK31, SPEN, ILK, TMEM123, NPR1, NIPBL, KALRN, MSH5, RB1, AKAP12,
ITPR2, ALPK1, FANCD2, KDR, ITGB1, FN1, CTBP2, GRIA3, CLTCL1, NFIA, ADAM28, PDK4, CACNB2, AKAP9, TEC, MSI2, MAML3, ADAM17, TLE1, ETV1, ZNF423, MAP4K3, MSH6, HIF1A, MAST2,
MAML2, PLCG2, MAP3K14, TLK1, NCAM1, MAF
